Organism: Homo sapiens
Source: Harmonizome dataset CCLE Cell Line Gene CNV Profiles
Set type: cell line
Association: gene-cell line associations by copy number variation of gene across cell lines
Measurement: copy number variation by microarray

High copy number (990):
MIR4750, TBC1D17, AKT1S1, NUP62, IL4I1, SLC25A18, HLA-DQA1, SNRK, SNRK-AS1, ANO10, POMGNT2, GASK1A, FSHB, KCNA4, SEC22C, SS18L2, VIPR1, HIGD1A, ZBTB47, NKTR, ACKR2, ZNF662, KRABD1, CYP8B1, KLHL40,
CCDC13, CCDC13-AS1, HHATL, LYZL4, TRIM36, ARL14EP, CCK, HSD17B12, DCDC1, MPPED2, RCN1, WT1-AS, LRP4-AS1, LRP4, EIF3M, CCDC73, AKR1C8, AKR1C3, WT1, CALML5, UCN3, CALML3, TUBAL3, NET1, DNAJC24,
ELP4, IMMP1L, PAX6, PAX6-AS1, KCTD3, HNRNPKP3, API5, PRRG4, QSER1, TRAK1, LINC00705, MANCR, AKR1E2, PPP2R5C, AKR1C6P, SNORD67, MIR5582, AKR1C4, AKR1C1, PACSIN3, ARFGAP2, SCN11A, AKR1C2, FBXO3, LMO2,
C11orf91, CD59, MIR129-2, TTC17, DEPDC7, MTCH2, DDB2, ACP2, NR1H3, CELF1, SLC39A13, PSMC3, RAPSN, MYBPC3, MADD, SPI1, MEI1, CKAP5, CUTA, PHF1, MIR5004, ZBTB9, BAK1, SYNGAP1, GGNBP1,
LINC00336, ATG13, TAF11, RORA, ZNF408, ARHGAP1, CSTPP1, CREB3L1, MDK, DGKZ, MIR4688, CHRM4, MIR3160-1, MIR3160-2, HARBI1, TCAF1, KIAA1549L, CAPRIN1, NEDD1, KIFC1, MLN, LEMD2, C1QTNF4, NDUFS3, PTPMT1,
KBTBD4, FAM180B, MIR670, CSTF3-DT, IP6K3, LOC154761, SNRPC, CRY2, FREY1, MAPK8IP1, LARGE2, PEX16, PHF21A, SPDEF, PACSIN1, RPS10, ABT1, HMGN4, LOC100294145, AMBRA1, ILRUN, HLA-DOA, HLA-DPA1, HLA-DPB1, HLA-DPB2,
BRD2, HLA-DMA, HLA-DMB, UQCC2, RPS18, RGL2, B3GALT4, ZBTB22, WDR46, PFDN6, TAPBP, DAXX, HIPK3, CSTF3, LINC00294, TCP11L1, ZNF322, RUNX1-IT1, RXRB, COL11A2, RING1, SLC39A7, HSD17B8, MIR219A1, HCG25,
VPS52, SMIM29, HMGA1, F2, NUDT3, RPS10-NUDT3, ANKS1A, BLTP3A, BTN3A1, BTN2A2, BTN3A2, HCG11, LOC285819, BTN1A1, BTN2A3P, BTN2A1, HCG23, BTNL2, MIR4749, HLA-DRA, PNKP, ARHGAP35, TMEM160, GNG2, HLA-DQA2,
HLA-DQB2, FUZ, MED25, PTOV1-AS1, PTOV1, FCGR2B, ZC3H4, SAE1, PSMB8-AS1, PSMB8, TAP2, TAP1, PSMB9, ITPR3, SCAND3, SNAR-E, AP2S1, SHLD2P1, GPX5, RPL13A, RPS11, SNORD32A, SNORD33, SNORD35B, MIR150,
SNORD35A, SNORD34, RRAS, H3C8, H2BC10, H4C8, H4C6, H4C7, H2BC9, H3C7, BTN3A3, H3C6, H2AC8, H2BC8, H1-3, PRSS16, H2AC12, H2BC12, LOC100270746, H2BC11, H2AC11, MIR3143, H4C9, H1-4, H2BC5,
PRRG2, PRR12, RUNX1, LINC00240, NPAS1, AP2A1, H4C4, H2BC6, H3C4, H2BC7, H2AC7, H4C5, HLA-DOB, FKRP, STRN4, SLC1A5, PNMA8B, CALM3, PPP5D1P, ZSCAN23, GPX6, PTGIR, DACT3, DACT3-AS1, GNG8,
XPNPEP1, ADD3-AS1, ADM5, MIR5088, ADD3, MIR320E, PRKD2, IRF3, SCAF1, NOSIP, GUSBP2, CPT1C, TSBP1, PNMA8A, CCDC8, OR11A1, OR12D2, OR10C1, MAS1L, OR2H1, OR12D3, TSKS, TRIM27, LOC401242, OR2B3,
OR2W1, ZNF311, LOC100129636, OR2J3, ZSCAN26, ZKSCAN4, NKAPL, ZSCAN9, TOB2P1, ZSCAN12, PGBD1, SYT13, ADRA2A, RPL13AP6, BBIP1, PDCD4-AS1, MIR4680, SHOC2, PDCD4, PRMT1, BCL2L12, SMNDC1, FCGRT, SMC3, OR5V1,
RBM20, ZNF391, ZNF204P, VN1R10P, POM121L2, KC6, DUSP5, MXI1, OR14J1, LOC100507205, RNF5, AGER, AGPAT1, PBX2, GPSM3, NOTCH4, EGFL8, LOC100507547, PPT2, PPT2-EGFL8, FKBPL, PRRT1, HCG9, CHST1, HLA-F,
MOG, GABBR1, ZFP57, UBD, HLA-F-AS1, IFITM4P, HLA-G, OR2H2, LINC01015, SNORD32B, LOC554223, HCG4, LOC100507384, SNORA37, MBD2, STARD6, POLI, C18orf54, ZSCAN31, ZKSCAN3, DAP3, MSTO2P, RCN3, ZNF221, ZNF226,
ZSCAN12P1, ZNF165, OR2J2, ZKSCAN8, ZSCAN16, H2BC13, H3C10, LOC100131289, H2AC13, H2BC14, H2AC14, H4C11, H2AC15, H2BC15, H4C12, TRIM15, TRIM40, TRIM10, TRIM26, HLA-L, TRIM31, ZNF76, POLR1H, RNF39, PPP1R11,
HLA-C, HLA-J, GIPR, MIR642B, MIR642A, QPCTL, SNRPD2, POLR1HASP, MIR330, EML2-AS1, EML2, ZNF233, ZNF184, SOAT1, TNXA, CYP21A1P, CYP21A2, C4B, C4B_2, C4A, WHR1, DXO, SKIC2, MIR1236, SEC14L1P1,
NELFE, PPM1N, VASP, ALKBH3-AS1, LINC02716, FOSB, RTN2, OPA3, ALKBH3, NANOS2, NOVA2, GPR4, MUC21, MUC22, CCDC61, PGLYRP1, MIR769, LOC221122, TP53I11, PPP5C, HIF3A, TSPAN18, PRDM11, DYNAP, FBXO46,
LOC388553, DMWD, SIX5, DMPK, NEU1, SNHG32, SNORD52, HSPA1B, SNORD48, SLC44A4, EHMT2, C2, ZBTB12, CFB, HSPA1A, HSPA1L, LSM2, DKFZP434J0226, IGFL2, IGFL3, IGFL4, IGFL1, HLA-B, PLPBP, ERLIN2,
ZNF223, ZNF222, ZNF284, ZNF155, LOC100505715, ZNF45, ZNF404, PSG9, ZNF234, OR2B6, MUCL3, H2AC16, H1-5, H3C11, H4C13, SYMPK, HCG17, HCG18, ALX4, ZNF227, ZNF235, ZNF112, SLC35C1, ERCC1, POLR1G,
C11orf96, ACCSL, VARS1, KLC3, LTA, ERCC2, FOXA3, C6orf15, CDSN, PSORS1C2, PSORS1C1, IRF2BP1, HCG27, TCF19, POU5F1, PSORS1C3, MYPOP, CCHCR1, ZNF180, CD82, ZNF229, CEACAM20, VWA7, SAPCD1, CUBN,
MIR4529, ABHD5, RSPH6A, MARK4, AIF1, CKM, TNF, LST1, LTB, NCR3, EXOC3L2, BLOC1S3, CCDC68, RAB27B, TCF4, GPR143, ZNF224, ZNF225, LOC100379224, HLA-DRB5, MICA, LOC100130992, EBLN1, ZNF230, IRGC,
ZNF283, ETHE1, ZNF575, ZNF576, ZNF428, SRRM5, CADM4, PLAUR, PINLYP, IRGQ, XRCC1, GTF2H4, SFTA2, MIR4640, DDR1, VARS2, OR2B2, H2AC17, H2BC17, H3C12, TRIM39-RPP21, TRIM39, HCP5, RPP21, ARL5B,
ATP6V1G2-DDX39B, DDX39B, MCCD1, SNORD117, NSUN6, ATF6B, PPP1R13L, ACCS, EXT2, SNORD84, ATP6V1G2, ORM1, NFKBIL1, HLA-DRB1, BAG6, SNORA38, PRRC2A, APOM, DNAJC1, DDAH2, CLIC1, MPIG6B, MSH5, MSH5-SAPCD1, HCG22,
ST8SIA6-AS1, TRDMT1, HLA-DRB6, GEMIN7, CLASRP, PPP1R37, ZNF296, TRAPPC6A, NKPD1, HACD1, COMMD3, PHLDB3, LYPD3, MDC1, TUBB, MIR4675, KCNN4, SMG9, LYPD5, ESCO1, MIR4682, HCG26, CEACAM22P, EXD3, SLC39A12-AS1,
PPP1R18, NRM, MICB, SLC39A12, MIR1915, MIR1915HG, SKIDA1, MIR4646, LY6G5B, C6orf47, GPANK1, LY6G5C, CSNK2B, LY6G6D, ABHD16A, LY6G6C, LY6G6E, LY6G6F, MIR320C1, PRLHR, VIM, TEX101, PRDX3, SFXN4, CD177,
PRG1, NANOS1, COMMD3-BMI1, BMI1, NEBL-AS1, HLA-E, GREB1L, SNORA19, MIR4681, SNRPD1, EIF3A, IGSF23, FAM204A, CACNB2, RAB11FIP2, CASC2, ABHD3, MCMBP, ST8SIA6, SEC23IP, CACUL1, GPAM, DHX16, C6orf136, GNL1,
PPP1R10, ABCF1, ATAT1, MIR877, MRPS18B, PRR3, IER3, FLOT1, RELB, DENND10, NEBL, TIAL1, APOC4, APOC4-APOC2, APOC1P1, APOC2, CLPTM1, MIR4531, RGS10, MIR1-2, MIR133A1, PLXDC2, BAG3, NDUFB8, SEC31B,
MLLT10, RPP38-DT, RPP38, ECHDC3, SNORA12, CWF19L1, USP6NL, GRK5, PPIAP30, APOC1, PVR, SLK, OLAH, ACBD7, LINC00710, SFTA1P, C10orf88, CUZD1, MINDY3, CELF2-AS2, LOC283070, MIR4480, CAMK1D, INPP5F, FAM24B,
LOC399815, FAM24B-CUZD1, WNT8B, UPF2, HIF1AN, CCDC172, GFRA1, MCM10, BLOC1S2, NKX2-3, KCNIP2, KCNIP2-AS1, SCD, OLMALINC, PHYH, CEBPE, UCMA, OGA, FGF8, NPM3, C14orf119, HPS6, CHUK, CPN1, ERLIN1,
DCLRE1A, MIR4483, NHLRC2, PLEKHS1, ENO4, RAG1, RAG2, IFTAP, NAT10, FAM171A1, NMT2, APOE, CEACAM19, MIR936, COL17A1, SFR1, CASP7, HABP2, TRAF6, NRAP, PLPP4, STAM, NUDT5, PSTK, IKZF5,
FAM24A, C10orf120, DMBT1L1, BTRC, ITGA8, COMMD9, ZDHHC6, PROSER2-AS1, PROSER2, CELF2, CAT, CCDC3, MIR1265, PNLIPRP2, PNLIP, PNLIPRP1, PNLIPRP3, MIR3158-1, MIR3158-2, CUTC, ENTPD7, COX15, POLL, DPCD, FBXW4,
SLC25A28, REM2, SLC7A8, CDH24, ACIN1, MIR4707, RBM23, PRMT5, HAUS4, C14orf93, AJUBA, PSMB11, PSMB5, PKD2L1, CDNF, SUV39H2, HSPA14, TRUB1, ADRB1, OPTN, FHIP2A, SPMIP5, MIR4295, SLC25A5, SLC25A5-AS1,
SHTN1, CEACAM16, PRR5L, ABTB2, HS3ST3A1, MIB1, WDR11-DT, BCAM, NECTIN2, TOMM40, SEPTIN6, NKRF, LRRC4C, SLC7A7, LRP10, OXA1L, AFAP1L2, VAX1, EMX2, KCNK18, MIR3663, PRPF18, BEND7, EMX2OS, SLC18A2,
BUB3, HMX2, HMX3, ACADSB, CDC123, CDRT15P1, COX10-DT, MMP14, RSU1, MRPL52, ELF5, ARMH3, SEPHS1, TDRD1, MIR2110, DNMBP-AS1, DNMBP, HSPA12A, BCL3, CBLC, DCLRE1C, LINC01012, FAM107B, MIR766, UBE2A,
STEEP1, NKX6-2, PDZD8, VWA2, MIR3973, ACSL5, GPR26, EHF, MIR548Q, SFMBT2, TCF7L2, CPXM2, NSMCE4A, CCDC186, ABCC2, FRMD4A, LBX1-AS1, LBX1, FOLH1, WDR11, UPF3B, RNF113A, NDUFA1, RPL39, SOWAHD,
SNORA69, ITIH5, ABLIM1, MIR4741, LDLRAD3, ATP1B4, ITIH2, KIN, ATP5F1C, TAF3, GATA3-AS1, CUL4B, GATA3, CABLES1, PRKCQ-AS1, PRKCQ, TMEM255A, RHOXF1, ZBTB33, NKAPP1, CMTR2, TACC2, GSTO1, MIR4482, SLC25A43,
CHST4, ZNF19, GSTO2, MRPL43, PDZD7, SFXN3, TWNK, SEMA4G, KAZALD1, LZTS2, MIR608, TLX1NB, TLX1, MIR3941, ARMS2, PLEKHA1, ZNF511, TUBGCP2, VENTX, UTF1, MIR202, ADAM8, KNDC1, ADGRA1, MIR1343,
TAT, INPP5A, ITPRIP, TRIM49B, TRIM64C, RBBP8, MGC12916, FJX1, CALB2, TRIM44, DEFA3, APIP, CDRT15, GLUD2, CT47A11, CT47A9, CT47A6, CT47A10, CT47A5, CT47A1, CT47A2, CT47A8, CT47A4, CT47A12, CT47A7,
CT47A3, CT47B1, MCTS1, C1GALT1C1, SLF2, VTI1A, PAX2, CFAP46, BTBD16, AUH, PMFBP1, MIR609, CD44, ZNF23, MARVELD3

Low copy number (377):
PAK1IP1, MCF2, TMEM170B, TFAP2A-AS1, GMNN, PIGK, RIPOR2, TMEM14B, TMEM14C, ELOVL2, LINC00518, ERVFRD-1, SMIM13, GCM2, MIR5689, TFAP2A, HIVEP1, KCNK13, EGLN3, EDN1, MAK, PASD1, PPRC1, NOLC1, LDB1,
ELOVL3, PITX3, WRAP53, AURKAP1, SELENOF, CFL2, SPTSSA, EAPP, BRMS1L, IGBP1P1, MBIP, PTCSC3, INSM2, PPP2R3C, NFKBIA, PSMA6, FAM177A1, SNX6, HS2ST1, NKX2-1, NKX2-8, SFTA3, CLEC14A, SSTR1, PAX9,
SLC25A21-AS1, FOXA1, ACTR1A, MIR146B, C10orf95, C10orf95-AS1, SLC68A1, TMEM200B, SRP54, RAB3GAP2, EPB41, TTC39A, EPS15, MIR4503, C6orf52, INA, CALHM3, NEURL1, SH3PXD2A-AS1, NT5C2, PCGF6, TAF5, MIR1307, ATP5MK, MIR452,
MIR548F5, FATE1, MAGEA5P, LOC100533997, MAGEA4, MAGEA10, PRORP, RALGAPA1, TANK, SUFU, RPEL1, GBF1, PSD, NFKB2, FBXL15, CUEDC2, GCNT2, FGFR4, SYCP2L, RGS14, LMAN2, RAB24, PRELID1, MXD3, PHACTR1,
SC5D, DIAPH3-AS1, AS3MT, CYP17A1, BORCS7, BORCS7-ASMT, ELOVL2-AS1, PRRG3, CNGA2, ADTRP, TYW1B, TECTA, GABRA3, MIPOL1, GPC6, BAZ1A, ZNF346, NEDD9, ARL3, SFXN2, CNNM2, ATP11C, GABRE, UIMC1, NPAS3,
DNAH5, RALGPS1, ONECUT3, ATOSA, TRIM8, ANK2, FAM30A, DTNBP1, LINC00226, CSTF2T, ZC4H2, ZC3H12B, THADA, WBP1L, CFAP43, LINC00639, NSD1, FGF1, SORL1, RUMY2, AK5, MAD1L1, H2BP1, FCGR1BP, SH3PXD2A,
MIR3650, LIFR, PLCE1, LINC00333, BTNL8, RICTOR, LINC00221, BTNL3, OSMR, DCDC2, DIAPH3, GALC, HBS1L, ABCC4, SIGLEC5, PAX5, NOMO1, NPIPA1, AKAP6, MYT1L-AS1, GDF6, VCAN, PRSS3P2, PDXDC1, ARHGEF33,
PNPLA5, ZNF875, JARID2, LOC729506, CALHM1, SOS1, FNDC3B, POTEH, SDCBP2-AS1, FKBP1A-SDCBP2, SDCBP2, EMBP1, ELK2AP, ADAM30, NOTCH2, ZNF697, REG4, NBPF7P, PHGDH, C1orf94, HSD3B1, RNF182, HAO2, LINC00622, THNSL2,
FOXI3, CD83, MCUR1, HSD3B2, WARS2, TBX15, DLG5-AS1, VDAC2, COMTD1, SAMD8, FGF7P6, RNF103-CHMP3, RMND5A, HERC4, SIRT1, DNAJC12, RPS24, POLR3A, HNRNPH3, PBLD, ATOH7, SUPV3L1, SRGN, VPS26A, SPMIP9,
EIF2AK3, RPIA, ANXA2P3, NEUROG3, FAM241B, TACR2, DUSP13B, CCAR1, SNORD98, MYOZ1, DNAJC9, MRPS16, PLA2G12B, OIT3, NRSN1, LINC00856, DDX21, KIFBP, DNA2, SLC25A16, HDGFL1, P4HA1, NUDT13, ECD, FAM149B1,
HK1, PLAC9, TMEM254, MIR4676, TP53, MBL1P, PLAU, C10orf55, TYSND1, SAR1A, MACROH2A2, AIFM2, DUSP29, ZNF503-AS1, DNAJC9-AS1, TET1, LOC100130357, SYNPO2L, MSS51, USP54, NCALD, PPIF, ANKRD36BP2, DDX50, NOL7,
RANBP9, SIRT5, TBC1D7, MYPN, DNAJB12, DDIT4, AGAP5, NUTM2A-AS1, ETV1, ZSWIM8-AS1, NDST2, DYDC2, DYDC1, DLG5, NPFFR1, ZNF503-AS2, ZNF503, CFAP70, TMEM26, RUFY2, TXNRD1, EID3, MCU, ANAPC16, EGR2,
ADO, RTKN2, MICU1, GPATCH8, CAMK2G, SGPL1, PCBD1, PRXL2A, PPA1, UNC5B-AS1, PRF1, NODAL, EIF4EBP2, ANXA7, PPP3CB, CALHM2, PRL, TTC39C, SLC29A3, NBAT1, GFOD1, MYT1L, HKDC1, NRBF2, LINC01289,
POFUT4, CHCHD1, ZSWIM8, SFTPD, TSPAN2, TSHB, CABCOCO1, MAB21L3, AP3M1, CDK1, OSTN, SFTPA2, KAAG1, MRS2, HMGCS2, TSPAN15, PALD1, SOX4, VSIR, LINC00857, PRDM16, ID4, NHLRC1, TPMT, CHST3,
ASCC1, SPOCK2, PSAP, TSPAN14, SEC24C, BMS1P4, GLUD1P3, SPAG17, TENM1, ALDH5A1, NHLH2, SLC22A15, ATP1A1, ATP1A1-AS1, LINC01553, PYDC2, KAT6B, C6orf62, ACOT13, TDP2, FAM8A1, PDCD11, RNF144B, ZCCHC24, TMEM254-AS1,
KDM1B, ZMIZ1-AS1

Set: KMM1
A immortal mouse cell line cell that has the characteristics: Human myeloma. Lambda- chain producing. (Cell Line Ontology, CLO_0050164)
